Phenotype: embryonic/larval salivary gland common duct
Species: Drosophila melanogaster
Database: FlyBase phenotype annotations (phenotypic class, or the anatomical structure affected)
Description: Anterior length of the salivary gland duct. Anteriorly it connects to the atrium of the foregut. Posteriorly it bifurcates into the ducts of the individual salivary glands (Skaer, 1993).
Identifier: FBbt:00001881
Synonyms: larval salivary gland common duct
Parent terms: is a ventral ectoderm derivative; is a duct; part of embryonic/larval salivary gland duct

Genes whose perturbation gives this phenotype (1):
- rib (ribbon): rib<1> (embryonic stage) PMID:9286684
